Tick fever
Homo sapiens, DisGeNET, all sources

UMLS: C0241893
Class: Disease or Syndrome

Score below 0.1, mostly text-mined (9):
ADRA1A, ADRA2B, BRS3, EDNRA, GPR42, SSTR4, LPAR2, CXCR6, ACKR3
